# UCACAUU

Organism: Rattus norvegicus
Source: miEAA, miRBase Seed family mature

microRNAs (2):
- rno-miR-23a-3p
- rno-miR-23b-3p
